cohesin loader activity
Mus musculus, Gene Ontology annotations

Facilitating a conformational change to load a cohesin complex around sister chromatids.

Identifier: GO:0061775
Synonyms: cohesin loading activity
Parent terms: is a catalytic activity, acting on DNA
Aspect: molecular function
Evidence codes: IBA biological aspect of ancestor; IEA electronic annotation; IMP mutant phenotype; ISO sequence orthology

Genes annotated directly (2):
- Mau2 (MAU2 sister chromatid cohesion factor): enables, IBA; ISO
- Nipbl (NIPBL cohesin loading factor): enables, IMP PMID:29094699; IEA; ISO
